CHP212 AUTONOMIC GANGLIA
Homo sapiens, Enrichr library Cancer Cell Line Encyclopedia

Set type: genes highly expressed in a cancer cell line relative to other lines
Resource: https://portals.broadinstitute.org/ccle/home

Genes (138):
AACSP1, ACADL, ACVRL1, ADAMTS19, ADAMTS3, ADAMTS5, ADAMTS9, ANGPTL1, ANKRD45, C1QTNF1, CACNA2D1, CALY, CBLN2, CCDC178, CCDC40, CCNYL2, CD36, CDH10, CHODL, CHRNA3, CNTN4, COL4A6, COL6A6, COLEC10, COMP,
CPED1, CRH, CRLF1, CRYBB2, CYGB, DACH2, DDX1, DDX42, DKK2, DNM3OS, DOK4, EPHA7, FBXL21P, FLJ45983, FOXF1, GAS1, GLB1L3, GNAT3, GPR183, GREM2, HAND2, HAND2-AS1, HEATR6, HGF, IGDCC3,
IGF2-AS, ITGA8, KCNT2, KIF26A, LECT2, LGI1, LGR5, LHX8, LOC100506267, LOC100506289, LOC100507410, LOC283547, LOC344595, LOC400550, LOC645722, LPL, LRFN5, LRRC17, LRRC7, LRRN4, LY6S-AS1, MAB21L1, MAB21L2, MFAP4, MKS1,
MOV10L1, MTNAP1, MYCN, MYCNOS, NAALAD2, NDRG4, NPAS3, NPR1, NPY, NPY1R, NPY5R, NWD2, OBP2A, PABPC5, PALM2AKAP2, PAQR5, PCDH20, PDZRN3, PGM5, PHOX2B, PIK3C2G, PLCL1, POPDC2, PRSS58, PTCHD1,
RAC3, RARRES2, RBM20, RET, RGL1, RGS5, RP1-177G6.2, RPTOR, RUNX1T1, SAP30BP, SHD, SLITRK4, SLITRK6, SMG8, ST6GAL2, ST6GALNAC3, STMN2, STXBP4, SYT4, SYT9, TBX2, TENM4, TH, TLX2, TMEM100,
TNFSF18, TRIM17, TRIM9, TRPA1, TSLP, TTLL6, UNC5C, VGF, VIPR1, WT1-AS, XIRP2, ZNF660, ZSCAN12
